# Spondyloepimetaphyseal Dysplasia, Shohat Type

Organism: Rattus norvegicus
Source: Rat Genome Database disease ontology annotations
Evidence codes: ISO sequence orthology

Genes annotated directly (1):
- Ddrgk1 (DDRGK domain containing 1): ISO from OMIM; ISO from ClinVar PMID:25741868

Identifier: DOID:9006563
Synonyms: DDRGK1-RELATED CONDITION; SEMDSH; SEMD, Shohat Type
Parent terms: is a spondyloepimetaphyseal dysplasia
